# negative regulation of plasma lipoprotein oxidation (GO:0034445)

Organism: Homo sapiens
Source: miEAA, GO Annotations indirect mature

microRNAs (37):
hsa-miR-612, hsa-miR-4487, hsa-miR-340-3p, hsa-miR-6874-5p, hsa-miR-5591-5p, hsa-miR-6849-3p, hsa-miR-3187-5p, hsa-miR-4267, hsa-miR-6512-3p, hsa-miR-4300, hsa-miR-196a-3p, hsa-miR-6720-5p, hsa-miR-4797-5p, hsa-miR-5186, hsa-miR-920, hsa-miR-939-3p, hsa-miR-616-3p, hsa-miR-6771-3p, hsa-miR-1285-3p, hsa-miR-3184-3p, hsa-miR-3925-3p, hsa-miR-3135b, hsa-miR-6827-3p, hsa-miR-508-5p, hsa-miR-4633-3p,
hsa-miR-5189-5p, hsa-miR-4793-3p, hsa-miR-6500-5p, hsa-miR-548c-3p, hsa-miR-759, hsa-miR-661, hsa-miR-766-3p, hsa-miR-4684-5p, hsa-miR-6860, hsa-miR-5586-3p, hsa-miR-7703, hsa-miR-6726-5p
